Organism: Homo sapiens
Source: Probes & Drugs

Targets (6):
- DGKA (diacylglycerol kinase alpha): inhibitor; biochemical pActivity 8.34
- DGKB (diacylglycerol kinase beta): biochemical pActivity 6.0
- DGKG (diacylglycerol kinase gamma): biochemical pActivity 6.17
- DGKI (diacylglycerol kinase iota): biochemical pActivity 8.52
- DGKK (diacylglycerol kinase kappa): biochemical pActivity 5.34
- DGKZ (diacylglycerol kinase zeta): inhibitor; biochemical pActivity 8.68

Compound: BMS-502
